Organism: Homo sapiens
Source: miEAA, miRTarBase mature

microRNAs (1):
hsa-miR-221-3p

microRNA set: ABHD3
